Organism: Homo sapiens
Source: Harmonizome dataset Rummagene Transcription Factor Associations 2026
Set type: transcription factor
Association: gene-transcription factor associations from automated text-mining of biomedical literature
Measurement: association by text-mining

Genes (44):
ABHD15, BCL11A, BLNK, C12orf75, CLEC4C, COBLL1, CPNE5, CUX2, CXXC5, DNASE1L3, HSP90B1, IDH3A, LAMP5, LMAN1, MANF, MAP1A, NIBAN3, NRP1, NT5DC2, PACSIN1, PALM2AKAP2, PDIA4, PEBP1, PHEX, POU2AF1,
PPIB, PPP1R14B, PTPRS, SCAMP5, SEC61B, SEL1L3, SELENOS, SLAMF7, SLC1A5, SLC7A5, SSR3, SSR4, STMN1, TENT5C, TLR7, TNFRSF17, TNFRSF21, TSPAN13, XBP1

Gene list: PMC12646666-jci-135-176403-s293.pdf-76-IRF4_IRF4
Study: PMC12646666
